Compound: FADROZOLE HYDROCHLORIDE
Species: Homo sapiens
Database: DSigDB
Evidence: PubChem bioassay activity

Targets (1):
- CYP19A1 (cytochrome P450 family 19 subfamily A member 1): Potency 0.0044 uM
